Organism: Homo sapiens
Source: Enrichr library Rare Diseases AutoRIF Gene Lists
Set type: genes associated with a disease
Resource: https://amp.pharm.mssm.edu/geneshot/

Genes (161):
PTGER2, SFN, NRL, CASP3, C3, FASLG, EGF, MAOB, SAG, MSC, TGFB1, IL10, CFP, CD58, ZBTB38, CD4, CIITA, HP, SPG11, BRCA2, GFAP, PAH, NPS, FES, CPEB1,
GSS, PDF, PGR, MRC2, PPL, IL11, CNP, DYSF, KARS1, TAT, BRCA1, KLRC2, PGP, HOXD13, MPI, CRP, NSF, ESR1, ANG, PRNP, CAST, ACTA1, MAOA, DMD, ESR2,
REN, ARC, DMPK, UCHL1, OAT, MTTP, EPO, PRLR, RIDA, MPO, STMN2, SIX5, SPARC, MAPT, APC, GAN, TOMM40, ACE, NODAL, HAL, ALS2, CLPS, TST, RARB, TG,
KISS1R, PML, VEGFA, SERPINE1, CA1, MTM1, PSD, LCT, POMGNT2, APOE, DAP, HBB, TUNAR, CIC, BCR, KRAS, CEL, CSK, PDC, PRKN, CBLIF, TNN, CAD, TYR, SLN,
SOD1, RHO, NMS, DCN, PTGER4, FGG, PDGFB, AGL, POLE, CAVIN1, SCN2A, EMD, CAV3, GPI, MVP, FAS, FGF2, HECTD2, FOS, PGC, PTGS2, C9orf72, HCK, SRI, COIL,
ICAM1, APP, GZMB, MYPN, BAD, PIRT, KISS1, AIRE, ABO, APLN, ITCH, PCNA, PRND, FUS, POMC, PDGFRB, XPA, RASA2, FOLH1, ACR, CHN2, PTGES, C2, PVR, RHOA,
TTPA, TNF, MIF, SRC, HLA-B, AMH, STAR, MAF, KL, HMGCR, ADM

Set: Kuru
